GO term: interleukin-10 receptor complex
Species: Rattus norvegicus
Database: Gene Ontology annotations
Description: A protein complex that binds interleukin-10 (IL-10) and that consists of, at a minimum, a dimeric interleukin, an alpha and a beta chain as well as optional additional kinase subunits. The alpha chain binds IL-10 with high affinity and subsequently binds the common beta receptor chain that forms part of multiple interleukin receptors.
Identifier: GO:1905571
Synonyms: IL-10 receptor complex; IL-10-receptor complex; IL10 receptor complex; interleukin-10-receptor complex
Parent terms: is a signaling receptor complex
Aspect: cellular component
Evidence codes: IEA electronic annotation; ISO sequence orthology

Genes annotated directly (3):
- Il10 (interleukin 10): part of, IEA; ISO
- Il10ra (interleukin 10 receptor subunit alpha): part of, IEA; ISO
- Il10rb (interleukin 10 receptor subunit beta): part of, IEA; ISO
